GO term: autophagy
Species: Saccharomyces cerevisiae S288C
Database: Gene Ontology annotations
Description: The cellular catabolic process in which cells digest cellular materials, such as organelles and other macromolecular constituents, or non-self materials such as intracellular pathogens. Autophagy serves to provide essential nutrients under conditions of cellular stress; or can remodel intracellular structures during cell differentiation.
Identifier: GO:0006914
Parent terms: is a catabolic process; is a process utilizing autophagic mechanism
Child terms with annotated genes: autophagy of mitochondrion (50); macroautophagy (167); microautophagy (60); autophagy of peroxisome (34); protein targeting to vacuole involved in autophagy (4)
Aspect: biological process
Evidence codes: IDA direct assay; IEA electronic annotation; IGI genetic interaction; IMP mutant phenotype

Genes annotated directly (40):
- ATG2 (Atg2p): involved in, IMP PMID:23382696; IMP PMID:30911189; IMP PMID:41805856; IMP PMID:8224160; 1 more
- TAX4 (Tax4p): involved in, IGI with IRS4 PMID:18298591
- ATG19 (Atg19p): involved in, IMP PMID:19021777; IMP PMID:27402840
- SEC4 (Rab family GTPase SEC4): involved in, IGI with SEC2 PMID:20444978; IMP PMID:20444978
- ATG15 (triglyceride lipase ATG15): involved in, IDA PMID:11085977; IMP PMID:11085977; IDA PMID:11566994; IMP PMID:11566994
- ATG11 (autophagy protein ATG11): involved in, IDA PMID:28013049
- CCZ1 (Ccz1p): involved in, IDA PMID:12208507
- ATG38 (Atg38p): involved in, IDA PMID:24165940
- ATG13 (serine/threonine protein kinase regulatory subunit ATG13): involved in, IMP (happens during cellular response to nitrogen starvation) PMID:32508216; IMP PMID:8224160; IEA
- ATG16 (Atg16p): involved in, IMP PMID:8224160
- ATG14 (Atg14p): involved in, IDA PMID:24165940
- ATG4 (cysteine protease ATG4): involved in, IMP PMID:8224160
- ATG1 (serine/threonine protein kinase ATG1): involved in, IMP PMID:23382696
- ECM9 (Ecm9p): involved in, IMP PMID:40049413
- IRS4 (Irs4p): involved in, IGI with TAX4 PMID:18298591
- PEP4 (proteinase A): involved in, IMP PMID:23382696
- HSV2 (phosphatidylinositol-3,5-bisphosphate binding protein HSV2): acts upstream of or within, IMP PMID:42135946
- ATG10 (E2-like conjugating enzyme): involved in, IEA
- ATG31 (Atg31p): involved in, IMP PMID:17362880; IDA PMID:23219485; IEA
- ATG9 (autophagy protein ATG9): involved in, IMP PMID:8224160; IEA
- RRD1 (peptidylprolyl isomerase RRD1): involved in, IMP PMID:31962153
- VAC8 (protein anchor VAC8): involved in, IDA PMID:31262095
- SNF4 (AMP-activated serine/threonine-protein kinase regulatory subunit SNF4): involved in, IMP PMID:31962153
- ATG5 (Atg5p): involved in, IEA
- SEC2 (guanine nucleotide exchange factor SEC2): involved in, IGI with SEC4 PMID:20444978; IMP PMID:20444978
- VPS1 (dynamin-like GTPase VPS1): involved in, IMP PMID:37060997
- VPS4 (AAA family ATPase VPS4): involved in, IMP PMID:17428789
- VPS34 (phosphatidylinositol 3-kinase VPS34): involved in, IDA PMID:24165940
- HAB1 (Hab1p): involved in, IMP PMID:38755257
- VPS15 (ubiquitin-binding serine/threonine protein kinase VPS15): involved in, IDA PMID:24165940
- ATG17 (protein kinase regulatory subunit ATG17): involved in, IDA PMID:23219485; IEA
- TIP20 (Tip20p): involved in, IMP PMID:30837368
- MON1 (guanine nucleotide exchange factor MON1): involved in, IMP PMID:12387888
- SEC17 (alpha-soluble NSF attachment protein SEC17): involved in, IMP PMID:11694599
- ATG29 (Atg29p): involved in, IDA PMID:23219485
- ATG8 (ubiquitin-like protein ATG8): involved in, IMP PMID:9649430
- VPS30 (beclin 1): involved in, IMP PMID:22437838; IDA PMID:24165940; IEA
- MYO2 (myosin 2): involved in, IMP PMID:41540112
- SSE1 (adenyl-nucleotide exchange factor SSE1): involved in, IMP PMID:31962153
- ATG7 (Atg7p): involved in, IMP PMID:23382696

Complexes and other annotated entities (4):
- Dsl1 tethering complex: acts upstream of or within, IMP (occurs in autophagosome membrane) PMID:33025734
- Phosphatidylinositol 3-kinase complex, class III, type I: involved in, IDA PMID:24165940
- Atg17-Atg31-Atg29 complex: involved in, IDA PMID:23219485
- VPS4 complex: involved in, IMP PMID:17428789

Further genes annotated to more specific terms (157):
AIM26, MKK2, PIK1, ATG12, COG4, RTG3, GEA1, FUN14, TRS85, WSC3, ATG41, ATG36, VTC1, HSE1, SLG1, CDC55, SEC23, VTC4, ARL1, SLM4, YCS4, SCS22, LMO1, RPL15B, SAC1,
HRR25, RSA1, ATG33, COG2, SNX4, PKC1, NUC1, LDO45, COG3, RPL12B, MAK10, VAM3, OSH7, SCS2, HUR1, YIL165C, ARF2, SEC18, MID2, CDC48, VPS21, UBP3, HMO1, OSH6, VPS38,
SWH1, VTI1, PHO81, RPL13B, VPS36, VTC2, BRE5, EGD1, ATG18, ATG32, TRS33, MFI2, NVJ1, GEA2, NPL3, TRS130, BET5, TRS31, WHI2, LNP1, STP22, YOR019W, GET2, SNF7, GET1,
SEC7, ATG34, GTR2, PTC6, TRS20, GTR1, MEH1, PAN1, PRO1, BET3, END3, ATG40, HES1, SNX41, SHP1, DNM1, KES1, VPS27, RPD3, ATG3, RPL12A, VPS33, ATG20, EGO2, PEP1,
TRS23, VPS13, SPO7, PRB1, RSP5, OSH2, BXI1, OSH3, CDC14, ATG39, MYO3, STT4, ATG44, CMD1, SEC16, MKK1, PHB2, NPC2, VPS3, ATG42, FMC1, UTH1, PEP12, ATG45, VMA2,
CHM7, NFT1, VAM6, YKT6, RAS2, SIN3, YPT7, VAM7, VPS41, BCK1, PMR1, LDO16, SCM4, SLT2, YPT1, ATG23, RPL14A, MYO5, ATG27, DCK1, SEC24, ARF1, ATG21, SNF2, DOA1,
PHB1, YPT6, VTC3, BUB1, ARG82, EMC6, PRC1
